Organism: Homo sapiens
Source: miEAA, miRPathDB GO Biological process mature

microRNAs (1):
hsa-miR-34c-5p

microRNA set: regulation of glutamate secretion
